Organism: Homo sapiens
Source: TransmiR v3, literature

Repressed microRNAs (2):
- hsa-mir-142: CD4 T cells, ChIP; PMID 31431691
- hsa-mir-99a: HO8910;SKOV3, ChIP, Luciferase reporter assay; PMID 32199224

Transcription factor: HDAC5 (histone deacetylase 5)
